WikiPathways 2024 Human
Organism: Homo sapiens
Source: Enrichr
Each entry lists genes taking part in a curated pathway.

## mRNA Protein And Metabolite Inducation Pathway By Cyclosporin A WP3953
Genes: SLC7A5, KEAP1, SLC3A2, SLC1A5, SLC7A11, ATF4, NFE2L2

## Somatroph Axis GH Relationship To Dietary Restriction And Aging WP4186
Genes: AKT1, PTEN, SIRT1, MTOR, IGF1R, FOXO1

## Intestinal Microbiome On Anticoag Response Of Vit K Antagonists WP5273
Genes: CYP2C9, VDR, PPARA, NPC1L1, NR1I2, CD36, PPARD, SCARB1

## Wnt B Catenin Signaling Inhibitors Current Past Clinical Trials WP5442
Genes: CREBBP, PORCN, CTNNB1, LRP6, LRP5

## miRNA Targeting Cancer Growth And Vascularization Glioblastoma WP3593
Genes: HEY1, VEGFC, HIF1AN, HES1, HIF1A, VEGFA, VEGFB

## Mir 124 Predicted Interactions W Cll Cycle And Differentiation WP3595
Genes: PTBP1, STK11, CTDSP1, STRADB, SIX4, PRKAA1

## Amino Acid Metabolism Pathway Excerpt His Catabolism Extension WP4661
Genes: GLUD1, HAL, AMDHD1, GPT2, UROC1, FTCD

## Catalytic Cycle Mammalian Flavin Containing Monooxygenases FMOs WP688
Genes: FMO1, FMO2, FMO3, FMO4, FMO5

## GLP 1 From Intestine And Pancreas Role In Glucose Homeostasis WP5452
Genes: PCSK2, PCSK1, GLP1R, SLC2A1, GCG, INS

## Multiple Epiphyseal Dysplasia And Pseudoachondroplasia Genes WP4789
Genes: COMP, COL9A2, COL9A1, MATN1, COL9A3, MATN3

## Amino Acid Metabolism In Triple Negative Breast Cancer Cells WP5213
Genes: PSAT1, SLC2A1, SLC1A5, PHGDH, GLS, SLC7A11, PSPH

## DDX1 As A Regulatory Component Of The Drosha Microprocessor WP2942
Genes: DDX1, DROSHA, NBN, ATM, DGCR8, MRE11, RAD50

## EV Release From Cardiac Cells And Their Functional Effects WP3297
Genes: CXCL12, ERBB4, MYB, RGS16, PRL, KLF2

## Transcription Factors Regulate miRNAs Cardiac Hypertrophy WP1559
Genes: TGFB1, PPP3R1, MYEF2, RASGRF1, STAT3, AKT1, AKT2, NFKB1

## TCA Cycle Nutrient Use And Invasiveness Of Ovarian Cancer WP2868
Genes: STAT3, MAPK3, MAPK1, EGFR, JAK1

## Glucose Metabolism In Triple Negative Breast Cancer Cells WP5211
Genes: PKM, PDP1, SLC16A1, LDHA, SLC2A1, HK1, PDK1, PFKP

## Estradiol Regulation In Porto Sinusoidal Vascular Disease WP5235
Genes: SP1, SP3, KCNN3, ESR1, CALM1

## Gamma Glutamyl Cycle For Glutathione Including Diseases WP4518
Genes: GGCT, GCLC, GSS, DPEP1, GGT1, OPLAH

## lncRNA Mediated Mechanisms Of Therapeutic Resistance WP3672
Genes: WNT6, ABCB1, CDKN1A, BCL2L1, HIF1A, TP53

## ApoE And miR 146 In Inflammation And Atherosclerosis WP3926
Genes: TLR2, RELA, SPI1, IRAK1, TRAF6, APOE, NFKB2, TLR4

## Biosynthesis And Turnover Of 1 Deoxy Sphingoid Bases WP5179
Genes: SPTLC1, SPTLC2, KDSR, SPHK2, SPHK1, ASAH1, SGPP2, SGPP1

## NIPBL Role In DNA Damage Cornelia De Lange Syndrome WP5119
Genes: MDC1, H2AX, RNF168, NIPBL, CBX3, ATM, RNF8, ATR

## Insulin Signaling In Adipocytes Diabetic Condition WP3635
Genes: INSR, TBC1D4, IRS1, RPS6KB1, RPS6, AKT2, SLC2A4, MTOR

## Cholesterol Biosynthesis With Skeletal Dysplasias WP4804
Genes: EBP, NSDHL, CYP51A1, SC5D, LBR, DHCR24, DHCR7

## SARS CoV 2 And ACE2 Receptor Molecular Mechanisms WP4883
Genes: ACE2, ACE, MAS1, TMPRSS2, AGTR1, REN, AGT

## Insulin Signaling In Adipocytes Normal Condition WP3634
Genes: INSR, TBC1D4, IRS1, RPS6KB1, RPS6, AKT2, SLC2A4, MTOR

## Conversion Of Angiotensinogen To Angiotensin II WP4818
Genes: ACE, CMA1, CTSG, REN, CTSD

## Linoleic Acid Metabolism Affected By SARS CoV 2 WP4853
Genes: ACE2, ELOVL2, ELOVL5, ACOT2, FADS2, FADS1

## EPAC1 And PKA Reduction Of Retinal Inflammation WP5440
Genes: IL1B, PRKAR1B, NEK7, PRKAR1A, PRKAR2A, NLRP3, RAPGEF3, PRKACB

## Activation Of NLRP3 Inflammasome By SARS CoV 2 WP4876
Genes: IL1B, PYCARD, RELA, NLRP3, TRAF3, CASP1, NFKB1

## Hypothetical Craniofacial Development Pathway WP3655
Genes: RHOA, TGFB3, ARHGAP29, ARHGEF2, IRF6, TFAP2A, TP63

## SCFA And Skeletal Muscle Substrate Metabolism WP4030
Genes: FFAR3, SLC2A4, FFAR2, GCG, PPARD, PYY

## Vitamin B6 Dependent And Responsive Disorders WP4228
Genes: ALDH7A1, PIGV, PDXK, ALPL, PNPO, PLPBP, ALPI

## Cerebral Organic Acidurias Including Diseases WP4519
Genes: ALDH7A1, MDH2, IDH2, ACY1, ADHFE1, L2HGDH, D2HGDH, GCDH

## GLP 1 Secretion From Intestine To Portal Vein WP5446
Genes: PCSK1, GNAQ, SLC2A2, SLC5A1, GCG

## Nanomaterial Induced Inflammasome Activation WP3890
Genes: CTSB, IL1B, PYCARD, CASP1, NFKB1, NOX1, TLR4

## Pentose Phosphate Pathway In Senescent Cells WP5043
Genes: DERA, G6PD, RPIA, RPE, PGLS, TALDO1, PRPS1L1, TP53

## Mitochondrial Fatty Acid Synthesis Pathway WP4317
Genes: MECR, OXSM, HTD2, HSD17B12, MCAT, ACACA

## Let 7 Inhibition Of ES Cell Reprogramming WP3299
Genes: EGR1, SOX2, MYC, TRIM71, KLF4, POU5F1

## Dual Hijack Model Of Vif In HIV Infection WP3300
Genes: APOBEC3G, CBFB, CUL5, UBB, RUNX1, ELOB, ELOC, RBX1

